# cantharidin

Organism: Homo sapiens
Source: DSigDB
Evidence: PubChem bioassay activity

Targets (30):
- ADRB2 (adrenoceptor beta 2)
- AR (androgen receptor): Ratio Potency (uM) 1.81555 uM; Potency 4.0303 uM
- ATAD5 (ATPase family AAA domain containing 5): Potency 2.9081 uM; Potency 14.575 uM
- CFTR (CF transmembrane conductance regulator)
- CYP19A1 (cytochrome P450 family 19 subfamily A member 1): Potency 3.592 uM
- DRD3 (dopamine receptor D3)
- EPAS1 (endothelial PAS domain protein 1)
- ESR1 (estrogen receptor 1): Potency 4.0645 uM; Ratio Potency (uM) 5.11692 uM
- GLP1R (glucagon like peptide 1 receptor): Potency 1.7783 uM
- IDH1 (isocitrate dehydrogenase (NADP(+)) 1): Potency 1.4581 uM
- MAPK1 (mitogen-activated protein kinase 1): Potency 5.0119 uM; Potency 7.9433 uM
- MDM2 (MDM2 proto-oncogene)
- MDM4 (MDM4 regulator of p53)
- MITF (melanocyte inducing transcription factor)
- MTOR (mechanistic target of rapamycin kinase): Potency 4.6451 uM; Potency 9.2683 uM
- NCOA2 (nuclear receptor coactivator 2)
- NCOA3 (nuclear receptor coactivator 3)
- NFKB1 (nuclear factor kappa B subunit 1): Potency 6.3096 uM
- NFKBIA (NFKB inhibitor alpha)
- NR2F2 (nuclear receptor subfamily 2 group F member 2)
- NR3C1 (nuclear receptor subfamily 3 group C member 1)
- PAX8 (paired box 8)
- PPARG (peroxisome proliferator activated receptor gamma): Ratio Potency (uM) 0.909931 uM
- PPP1CA (protein phosphatase 1 catalytic subunit alpha): IC50 0.2716 uM
- PPP5C (protein phosphatase 5 catalytic subunit): IC50 0.23916 uM
- PRNP (prion protein (Kanno blood group))
- SMAD3 (SMAD family member 3): Potency 1.5849 uM
- THPO (thrombopoietin): Potency 3.1623 uM
- TNFRSF10B (TNF receptor superfamily member 10b)
- VDR (vitamin D receptor)
